Relations of Homo sapiens NDN in curated interaction databases, through Pathway Commons

NDN interacts with A2M (IntAct/BioGRID) [PMID 32529326]; ABCD3 (IntAct) [PMID 32529326]; ACACA (BioGRID) [PMID 32529326]; ACAD9 (IntAct) [PMID 32529326]; ACOT7 (BioGRID) [PMID 32529326]; ACTB (BioGRID) [PMID 32529326]; ACTC1 (BioGRID) [PMID 32529326]; ACTR1A (IntAct/BioGRID) [PMID 32529326]; AHCY (IntAct/BioGRID) [PMID 32529326]; AHNAK (BioGRID) [PMID 32529326]; AKAP1 (IntAct) [PMID 32529326]; AKAP11 (IntAct/BioGRID) [PMID 32529326]; AKR1B1 (BioGRID) [PMID 32529326]; ALB (BioGRID) [PMID 32529326]; ALDH3A2 (BioGRID) [PMID 32529326]; ALDOA (IntAct/BioGRID) [PMID 32529326]; ANKS1A (IntAct) [PMID 32529326]; APBB1IP (IntAct/BioGRID) [PMID 24722188, 26871637]; ARL6IP4 (IntAct/BioGRID) [PMID 32529326]; ARSL (IntAct/BioGRID/HPRD) [PMID 16169070]; ASCC3 (IntAct/BioGRID) [PMID 32529326]; ASNS (IntAct/BioGRID) [PMID 32529326]; ATG13 (IntAct/BioGRID) [PMID 32529326]; ATIC (IntAct/BioGRID) [PMID 32529326]; ATP5F1A (IntAct/BioGRID) [PMID 32529326].
NDN interacts with ATP5F1B (IntAct/BioGRID) [PMID 32529326]; ATXN2L (IntAct/BioGRID) [PMID 32529326]; AUP1 (IntAct/BioGRID) [PMID 17353931]; BCLAF1 (IntAct/BioGRID) [PMID 32529326]; BLOC1S6 (IntAct/BioGRID) [PMID 24722188]; BOP1 (BioGRID) [PMID 32529326]; BUB3 (IntAct/BioGRID) [PMID 32529326]; C1orf35 (IntAct/BioGRID) [PMID 32529326]; CACYBP (IntAct/BioGRID) [PMID 32529326]; CALCOCO2 (IntAct/BioGRID) [PMID 24722188]; CAPZB (IntAct/BioGRID) [PMID 32529326]; CC2D1A (IntAct/BioGRID) [PMID 32529326]; CCDC136 (BioGRID) [PMID 24722188, 26871637]; CCDC32 (IntAct) [PMID 32529326]; CCT2 (BioGRID) [PMID 32529326]; CCT3 (BioGRID) [PMID 32529326]; CCT4 (IntAct/BioGRID) [PMID 32529326]; CCT5 (IntAct/BioGRID) [PMID 32529326]; CCT6A (BioGRID) [PMID 32529326]; CCT7 (IntAct/BioGRID) [PMID 32529326]; CCT8 (BioGRID) [PMID 32529326]; CDK1 (BioGRID) [PMID 32529326]; CDR2 (IntAct/BioGRID) [PMID 24722188]; CEP170 (IntAct/BioGRID) [PMID 32529326]; CEP192 (IntAct/BioGRID) [PMID 32529326].
NDN interacts with CERS2 (IntAct/BioGRID) [PMID 17353931]; CFAP36 (IntAct/BioGRID) [PMID 32529326]; CHD4 (BioGRID) [PMID 32529326]; CKAP5 (BioGRID) [PMID 32529326]; CKB (IntAct/BioGRID) [PMID 32529326]; COPB2 (IntAct/BioGRID) [PMID 32529326]; COPG2 (IntAct/BioGRID) [PMID 32529326]; CORO1B (IntAct/BioGRID) [PMID 32529326]; CPSF7 (BioGRID) [PMID 32529326]; CRK (IntAct/BioGRID) [PMID 32529326]; CSDE1 (IntAct/BioGRID) [PMID 32529326]; CSTPP1 (IntAct/BioGRID) [PMID 32529326]; CTTN (IntAct/BioGRID) [PMID 32529326]; CYB5R3 (IntAct/BioGRID) [PMID 32529326]; DARS1 (IntAct/BioGRID) [PMID 32529326]; DDX1 (IntAct/BioGRID) [PMID 32529326]; DDX17 (IntAct/BioGRID) [PMID 32529326]; DDX21 (IntAct/BioGRID) [PMID 32529326]; DDX39A (IntAct/BioGRID) [PMID 32529326]; DDX3X (IntAct/BioGRID) [PMID 32529326]; DDX46 (BioGRID) [PMID 32529326]; DDX5 (IntAct/BioGRID) [PMID 32529326]; DDX6 (IntAct/BioGRID) [PMID 32529326]; DHCR7 (IntAct/BioGRID) [PMID 17353931]; DHX15 (IntAct/BioGRID) [PMID 32529326].
NDN interacts with DHX9 (IntAct/BioGRID) [PMID 32529326]; DSP (IntAct/BioGRID) [PMID 32529326]; DTNBP1 (IntAct/BioGRID) [PMID 21502952, 24722188, 26871637]; DVL3 (IntAct/BioGRID) [PMID 32529326]; E2F1 (BioGRID/HPRD) [PMID 9422723, 14593116]; E2F4 (HPRD) [PMID 12198120]; ECD (IntAct/BioGRID) [PMID 32529326]; ECH1 (IntAct/BioGRID) [PMID 32529326]; EEF1A1 (BioGRID) [PMID 32529326]; EEF1AKMT1 (IntAct/BioGRID) [PMID 24722188, 26871637]; EEF1B2 (IntAct/BioGRID) [PMID 32529326]; EEF1G (IntAct/BioGRID) [PMID 32529326]; EEF2 (IntAct/BioGRID) [PMID 32529326]; EGFR (IntAct/BioGRID) [PMID 20029029, 31980649]; EID1 (IntAct/BioGRID) [PMID 21364888, 24722188, 26871637, 32529326]; EID2 (IntAct/BioGRID) [PMID 21364888]; EID2B (IntAct/BioGRID) [PMID 21364888]; EID3 (IntAct/BioGRID) [PMID 21364888]; EIF2S3 (IntAct/BioGRID) [PMID 32529326]; EIF3A (IntAct/BioGRID) [PMID 32529326]; EIF3D (IntAct/BioGRID) [PMID 32529326]; EIF4A1 (IntAct/BioGRID) [PMID 32529326]; EIF4A3 (IntAct/BioGRID) [PMID 32529326]; EIF4G1 (IntAct/BioGRID) [PMID 32529326]; EIF4G3 (IntAct/BioGRID) [PMID 32529326].
NDN interacts with EIF5 (IntAct/BioGRID) [PMID 32529326]; EIF5A (IntAct/BioGRID) [PMID 32529326]; ENO1 (IntAct/BioGRID) [PMID 32529326]; EPAS1 (BioGRID) [PMID 23785149]; EPB41L3 (IntAct/BioGRID) [PMID 32529326]; EPRS1 (IntAct/BioGRID) [PMID 32529326]; ETF1 (IntAct/BioGRID) [PMID 32529326]; EXOC4 (IntAct) [PMID 32529326]; EZR (IntAct/BioGRID) [PMID 32529326]; FAM131C (IntAct/BioGRID) [PMID 24722188, 26871637]; FASN (BioGRID) [PMID 32529326]; FAU (BioGRID) [PMID 32529326]; FBL (IntAct/BioGRID) [PMID 32529326]; FKBP4 (IntAct/BioGRID) [PMID 32529326]; FLNA (BioGRID) [PMID 32529326]; FSCN1 (IntAct/BioGRID) [PMID 32529326]; FSD2 (IntAct/BioGRID) [PMID 24722188]; FTSJ3 (IntAct/BioGRID) [PMID 32529326]; FXR2 (IntAct/BioGRID) [PMID 24722188, 26871637]; G3BP1 (IntAct/BioGRID) [PMID 32529326]; GAPDH (IntAct/BioGRID) [PMID 32529326]; GART (IntAct/BioGRID) [PMID 32529326]; GCN1 (IntAct/BioGRID) [PMID 32529326]; GDI2 (BioGRID) [PMID 32529326]; GIGYF2 (IntAct/BioGRID) [PMID 32529326].
NDN interacts with GKAP1 (IntAct/BioGRID) [PMID 24722188, 26871637]; GLUD1 (BioGRID) [PMID 32529326]; GNB1 (IntAct/BioGRID) [PMID 32529326]; GNL3 (IntAct/BioGRID) [PMID 32529326]; GOLGA2 (IntAct/BioGRID) [PMID 24722188, 26871637]; GOLGA4 (IntAct) [PMID 17353931]; GON4L (IntAct/BioGRID) [PMID 32529326]; GPATCH1 (BioGRID) [PMID 32529326]; GPI (IntAct/BioGRID) [PMID 32529326]; GRN (IntAct) [PMID 32814053]; GTPBP4 (IntAct/BioGRID) [PMID 32529326]; H1-2 (BioGRID) [PMID 32529326]; H2AC12 (BioGRID) [PMID 32529326]; H2BC12 (BioGRID) [PMID 32529326]; H3-7 (BioGRID) [PMID 32529326]; H4C1 (BioGRID) [PMID 32529326]; H4C11 (BioGRID) [PMID 32529326]; H4C12 (BioGRID) [PMID 32529326]; H4C13 (BioGRID) [PMID 32529326]; H4C14 (BioGRID) [PMID 32529326]; H4C15 (BioGRID) [PMID 32529326]; H4C16 (BioGRID) [PMID 32529326]; H4C2 (BioGRID) [PMID 32529326]; H4C3 (BioGRID) [PMID 32529326]; H4C4 (BioGRID) [PMID 32529326].
NDN interacts with H4C5 (BioGRID) [PMID 32529326]; H4C6 (BioGRID) [PMID 32529326]; H4C8 (BioGRID) [PMID 32529326]; H4C9 (BioGRID) [PMID 32529326]; HACD3 (IntAct/BioGRID) [PMID 32529326]; HDLBP (IntAct/BioGRID) [PMID 32529326]; HIF1A (BioGRID/HPRD) [PMID 15978586]; HNRNPA0 (IntAct/BioGRID) [PMID 32529326]; HNRNPA1 (IntAct/BioGRID) [PMID 32529326]; HNRNPA2B1 (IntAct/BioGRID) [PMID 32529326]; HNRNPA3 (IntAct/BioGRID) [PMID 32529326]; HNRNPD (BioGRID) [PMID 32529326]; HNRNPDL (BioGRID) [PMID 32529326]; HNRNPF (IntAct/BioGRID) [PMID 32529326]; HNRNPH1 (BioGRID) [PMID 32529326]; HNRNPH3 (IntAct/BioGRID) [PMID 32529326]; HNRNPK (IntAct/BioGRID) [PMID 32529326]; HNRNPL (IntAct/BioGRID) [PMID 32529326]; HNRNPM (BioGRID) [PMID 32529326]; HNRNPU (IntAct/BioGRID/HPRD) [PMID 11813259, 32529326]; HRNR (BioGRID) [PMID 32529326]; HSP90AA1 (IntAct/BioGRID) [PMID 32529326]; HSP90AB1 (IntAct/BioGRID) [PMID 32529326]; HSP90B1 (IntAct/BioGRID) [PMID 32529326]; HSPA1A (BioGRID) [PMID 32529326].
NDN interacts with HSPA1B (BioGRID) [PMID 32529326]; HSPA5 (IntAct/BioGRID) [PMID 32529326]; HSPA6 (IntAct/BioGRID) [PMID 32529326]; HSPA7 (BioGRID) [PMID 32529326]; HSPA8 (BioGRID) [PMID 32529326]; HSPB1 (IntAct) [PMID 32814053]; HSPD1 (BioGRID) [PMID 32529326]; HTT (IntAct) [PMID 32814053]; IFFO1 (IntAct/BioGRID) [PMID 24722188]; IGF2BP1 (IntAct/BioGRID) [PMID 32529326]; IGF2BP2 (IntAct/BioGRID) [PMID 32529326]; IK (BioGRID) [PMID 32529326]; IL1A (BioGRID/HPRD) [PMID 12913118]; IL32 (BioGRID) [PMID 25178676]; ILF3 (BioGRID) [PMID 32529326]; IMPDH2 (IntAct/BioGRID) [PMID 32529326]; IPO5 (BioGRID) [PMID 32529326]; IPO7 (IntAct) [PMID 32529326]; IPO9 (IntAct) [PMID 32529326]; IRS4 (IntAct/BioGRID) [PMID 28973533, 32529326]; KIAA1671 (IntAct/BioGRID) [PMID 32529326]; KIF11 (IntAct/BioGRID) [PMID 32529326]; KPNB1 (BioGRID) [PMID 22442722, 32529326]; KRT1 (BioGRID) [PMID 32529326]; KRT10 (BioGRID) [PMID 32529326].
NDN interacts with KRT16 (BioGRID) [PMID 32529326]; KRT2 (BioGRID) [PMID 32529326]; KRT33B (BioGRID) [PMID 32529326]; KRT5 (BioGRID) [PMID 32529326]; KRT6B (BioGRID) [PMID 32529326]; KRT81 (BioGRID) [PMID 32529326]; KRT9 (BioGRID) [PMID 32529326]; LARP1 (IntAct/BioGRID) [PMID 32529326]; LARP1B (IntAct) [PMID 32529326]; LARS1 (IntAct/BioGRID) [PMID 32529326]; LAS1L (IntAct) [PMID 32529326]; LAX1 (IntAct/BioGRID) [PMID 24722188, 26871637]; LDHA (IntAct/BioGRID) [PMID 32529326]; LDHB (IntAct/BioGRID) [PMID 32529326]; LEPR (BioGRID) [PMID 28973533]; LPXN (IntAct/BioGRID) [PMID 24722188]; LRRC47 (BioGRID) [PMID 32529326]; LTF (IntAct/BioGRID) [PMID 32529326]; LTV1 (IntAct/BioGRID) [PMID 32529326]; MAGEL2 (BioGRID) [PMID 28973533]; MATR3 (IntAct/BioGRID) [PMID 32529326]; MCCC1 (BioGRID) [PMID 32529326]; MCM3 (IntAct/BioGRID) [PMID 32529326]; MCM5 (IntAct/BioGRID) [PMID 32529326]; MCM7 (BioGRID) [PMID 32529326].
NDN interacts with MDH2 (IntAct/BioGRID) [PMID 32529326]; MIER2 (IntAct/BioGRID) [PMID 24722188, 26871637]; MKI67 (BioGRID) [PMID 32529326]; MKRN2 (IntAct/BioGRID) [PMID 24722188, 26871637]; MRE11 (IntAct/BioGRID) [PMID 32529326]; MRTFB (IntAct/BioGRID) [PMID 32529326]; MYBBP1A (IntAct/BioGRID) [PMID 32529326]; MYC (BioGRID) [PMID 35013218]; MYG1 (BioGRID) [PMID 26871637]; MYH10 (IntAct/BioGRID) [PMID 32529326]; MYH9 (IntAct/BioGRID) [PMID 32529326]; NASP (IntAct/BioGRID) [PMID 32529326]; NCL (IntAct/BioGRID) [PMID 20195357, 32529326]; NEFL (IntAct/BioGRID) [PMID 24722188, 26871637, 32814053]; NGFR (BioGRID/HPRD) [PMID 12414813, 12716928, 14593116]; NONO (IntAct/BioGRID) [PMID 32529326]; NOP2 (IntAct/BioGRID) [PMID 32529326]; NSMCE4A (IntAct/BioGRID) [PMID 21364888]; NUBP1 (BioGRID/HPRD) [PMID 10915798]; NUCB1 (HPRD) [PMID 10915798]; NUCB2 (BioGRID/HPRD) [PMID 10915798]; NUFIP2 (IntAct/BioGRID) [PMID 32529326]; NUMA1 (BioGRID) [PMID 32529326]; OLA1 (IntAct/BioGRID) [PMID 32529326]; P4HA3 (BioGRID) [PMID 24722188, 26871637].
NDN interacts with PA2G4 (IntAct/BioGRID) [PMID 32529326]; PABPC1 (IntAct/BioGRID) [PMID 32529326]; PABPC4 (IntAct/BioGRID) [PMID 32529326]; PAIP1 (IntAct/BioGRID) [PMID 32529326]; PAIP2 (IntAct/BioGRID) [PMID 32529326]; PALS2 (IntAct/BioGRID) [PMID 20195357]; PARP1 (IntAct/BioGRID) [PMID 32529326]; PC (BioGRID) [PMID 32529326]; PCBP1 (IntAct/BioGRID) [PMID 32529326]; PCBP2 (IntAct/BioGRID) [PMID 32529326]; PCCA (BioGRID) [PMID 32529326]; PCM1 (BioGRID) [PMID 32529326]; PDLIM5 (IntAct/BioGRID) [PMID 32529326]; PEX19 (IntAct) [PMID 32529326]; PEX5 (IntAct/BioGRID) [PMID 32529326]; PFN1 (IntAct/BioGRID) [PMID 32529326]; PGK1 (IntAct/BioGRID) [PMID 32529326]; PHB2 (IntAct/BioGRID) [PMID 32529326]; PHGDH (BioGRID) [PMID 32529326]; PJA1 (HPRD) [PMID 11959851]; PKM (IntAct/BioGRID) [PMID 32529326]; POTEJ (IntAct/BioGRID) [PMID 32529326]; PPA1 (IntAct/BioGRID) [PMID 32529326]; PPARGC1A (BioGRID) [PMID 26971449]; PPFIA1 (IntAct/BioGRID) [PMID 24722188].
NDN interacts with PPIA (IntAct/BioGRID) [PMID 32529326]; PPP1CB (BioGRID) [PMID 32529326]; PPP2CB (IntAct/BioGRID) [PMID 32529326]; PPP2R2A (IntAct/BioGRID) [PMID 32529326]; PRDX1 (BioGRID) [PMID 32529326]; PRDX2 (IntAct/BioGRID) [PMID 32529326]; PRMT1 (IntAct/BioGRID) [PMID 32529326]; PRPF8 (IntAct/BioGRID) [PMID 32529326]; PRRC2C (IntAct/BioGRID) [PMID 32529326]; PSMC5 (BioGRID) [PMID 32529326]; PTBP1 (IntAct/BioGRID) [PMID 32529326]; PTGES3 (IntAct/BioGRID) [PMID 32529326]; RACK1 (IntAct/BioGRID) [PMID 32529326]; RAI14 (IntAct/BioGRID) [PMID 32529326]; RALGAPA1 (IntAct) [PMID 32529326]; RAN (IntAct/BioGRID) [PMID 32529326]; RANBP2 (BioGRID) [PMID 32529326]; RBBP4 (BioGRID) [PMID 32529326]; RBM39 (IntAct/BioGRID) [PMID 32529326]; RCC2 (IntAct/BioGRID) [PMID 32529326]; RET (BioGRID) [PMID 32529326]; RNH1 (IntAct/BioGRID) [PMID 32529326]; RPA1 (BioGRID) [PMID 32529326]; RPL10 (BioGRID) [PMID 32529326]; RPL11 (BioGRID) [PMID 32529326].
NDN interacts with RPL13 (BioGRID) [PMID 32529326]; RPL13A (BioGRID) [PMID 32529326]; RPL15 (BioGRID) [PMID 32529326]; RPL17 (BioGRID) [PMID 32529326]; RPL18 (BioGRID) [PMID 32529326]; RPL18A (BioGRID) [PMID 32529326]; RPL19 (BioGRID) [PMID 32529326]; RPL21 (BioGRID) [PMID 32529326]; RPL23 (BioGRID) [PMID 32529326]; RPL23A (BioGRID) [PMID 32529326]; RPL24 (BioGRID) [PMID 32529326]; RPL27 (BioGRID) [PMID 32529326]; RPL27A (BioGRID) [PMID 32529326]; RPL28 (BioGRID) [PMID 32529326]; RPL3 (BioGRID) [PMID 32529326]; RPL34 (BioGRID) [PMID 32529326]; RPL37A (BioGRID) [PMID 32529326]; RPL4 (BioGRID) [PMID 32529326]; RPL5 (BioGRID) [PMID 32529326]; RPL6 (BioGRID) [PMID 32529326]; RPL7 (BioGRID) [PMID 32529326]; RPL7A (BioGRID) [PMID 32529326]; RPL8 (BioGRID) [PMID 32529326]; RPL9 (BioGRID) [PMID 32529326]; RPL9P7 (BioGRID) [PMID 32529326].
NDN interacts with RPL9P8 (BioGRID) [PMID 32529326]; RPLP0 (BioGRID) [PMID 32529326]; RPS11 (IntAct/BioGRID) [PMID 17353931, 32529326]; RPS13 (BioGRID) [PMID 32529326]; RPS14 (BioGRID) [PMID 32529326]; RPS15A (BioGRID) [PMID 32529326]; RPS18 (BioGRID) [PMID 32529326]; RPS2 (BioGRID) [PMID 32529326]; RPS23 (BioGRID) [PMID 32529326]; RPS24 (BioGRID) [PMID 32529326]; RPS26 (BioGRID) [PMID 32529326]; RPS27A (BioGRID) [PMID 32529326]; RPS3 (BioGRID) [PMID 32529326]; RPS3A (BioGRID) [PMID 32529326]; RPS4X (BioGRID) [PMID 32529326]; RPS6 (BioGRID) [PMID 32529326]; RPS7 (BioGRID) [PMID 32529326]; RPS8 (BioGRID) [PMID 32529326]; RPS9 (BioGRID) [PMID 32529326]; RPSA (BioGRID) [PMID 32529326]; RUVBL1 (IntAct/BioGRID) [PMID 32529326]; RUVBL2 (BioGRID) [PMID 32529326]; SEC61A1 (IntAct/BioGRID) [PMID 17353931]; SERBP1 (IntAct/BioGRID) [PMID 32529326]; SERTAD3 (IntAct/BioGRID) [PMID 24722188, 26871637].
NDN interacts with SF3B2 (IntAct/BioGRID) [PMID 32529326]; SF3B3 (IntAct/BioGRID) [PMID 32529326]; SFPQ (IntAct/BioGRID) [PMID 32529326]; SHMT2 (BioGRID) [PMID 32529326]; SIRT1 (BioGRID) [PMID 18753379]; SLC25A5 (IntAct/BioGRID) [PMID 32529326]; SLC25A6 (IntAct/BioGRID) [PMID 32529326]; SMC1A (IntAct/BioGRID) [PMID 32529326]; SMC3 (BioGRID) [PMID 32529326]; SND1 (IntAct/BioGRID) [PMID 32529326]; SNRNP200 (IntAct/BioGRID) [PMID 32529326]; SNRPD1 (IntAct/BioGRID) [PMID 32529326]; SRPRB (IntAct/BioGRID) [PMID 17353931]; SRRM2 (BioGRID) [PMID 32529326]; SRRT (IntAct/BioGRID) [PMID 32529326]; SRSF1 (IntAct/BioGRID) [PMID 32529326]; SRSF10 (BioGRID) [PMID 32529326]; SRSF3 (IntAct/BioGRID) [PMID 32529326]; SRSF4 (IntAct/BioGRID) [PMID 32529326]; SRSF6 (IntAct/BioGRID) [PMID 32529326]; SRSF7 (IntAct/BioGRID) [PMID 32529326]; SSX2IP (BioGRID) [PMID 24722188, 26871637]; STRN4 (IntAct/BioGRID) [PMID 32529326]; SUGT1 (IntAct/BioGRID) [PMID 32529326]; SUPT5H (IntAct/BioGRID) [PMID 32529326].
NDN interacts with SYAP1 (IntAct/BioGRID) [PMID 32529326]; SYNCRIP (IntAct/BioGRID) [PMID 32529326]; TARS1 (IntAct/BioGRID) [PMID 32529326]; TBCB (IntAct/BioGRID) [PMID 32529326]; TCP1 (BioGRID) [PMID 32529326]; TFIP11 (IntAct/BioGRID) [PMID 24722188, 26871637]; TKT (IntAct/BioGRID) [PMID 32529326]; TMEM33 (IntAct/BioGRID) [PMID 17353931]; TMOD3 (IntAct) [PMID 32529326]; TNPO1 (BioGRID) [PMID 22442722]; TOP1 (IntAct/BioGRID) [PMID 32529326]; TOP2A (IntAct/BioGRID) [PMID 32529326]; TP53 (IntAct/BioGRID/HPRD) [PMID 10347180, 18753379, 23785149, 24722188, 26871637, 32529326 and 1 more]; TPI1 (IntAct/BioGRID) [PMID 32529326]; TPR (BioGRID) [PMID 32529326]; TRA2B (IntAct/BioGRID) [PMID 32529326]; TRAP1 (IntAct/BioGRID) [PMID 32529326]; TRIM28 (IntAct/BioGRID) [PMID 20864041, 32529326]; TTLL12 (BioGRID) [PMID 32529326]; TUBA1B (BioGRID) [PMID 32529326]; TUBB (BioGRID) [PMID 32529326]; TUBB4B (BioGRID) [PMID 32529326]; TUBB6 (BioGRID) [PMID 32529326]; TUFM (IntAct/BioGRID) [PMID 32529326]; U2AF1 (IntAct/BioGRID) [PMID 24722188, 26871637].
NDN interacts with UBA1 (IntAct/BioGRID) [PMID 32529326]; UBA2 (BioGRID) [PMID 32529326]; UBA52 (IntAct/BioGRID) [PMID 32529326]; UBAP2L (BioGRID) [PMID 32529326]; UBB (BioGRID) [PMID 32529326]; UBC (BioGRID) [PMID 32529326]; UBE2O (IntAct/BioGRID) [PMID 32529326]; UCHL1 (IntAct/BioGRID) [PMID 32529326]; VDAC1 (IntAct/BioGRID) [PMID 32529326]; VDAC2 (IntAct/BioGRID) [PMID 32529326]; VDAC3 (IntAct/BioGRID) [PMID 32529326]; VIM (BioGRID) [PMID 32529326]; WARS1 (IntAct/BioGRID) [PMID 32529326]; WDR1 (IntAct/BioGRID) [PMID 32529326]; WFS1 (IntAct) [PMID 32814053]; WWOX (IntAct/BioGRID) [PMID 32529326]; XRCC5 (IntAct/BioGRID) [PMID 32529326]; XRCC6 (IntAct/BioGRID) [PMID 32529326]; XRN1 (IntAct) [PMID 32529326]; YARS1 (IntAct/BioGRID) [PMID 32529326]; YBX1 (IntAct/BioGRID) [PMID 32529326]; YTHDC2 (IntAct) [PMID 32529326]; ZBTB1 (IntAct/BioGRID) [PMID 24722188, 26871637]; ZBTB7B (IntAct/BioGRID) [PMID 24722188, 26871637]; ZC3H11A (IntAct/BioGRID) [PMID 32529326].
NDN interacts with ZC3HAV1 (IntAct/BioGRID) [PMID 32529326]; ZCCHC17 (IntAct/BioGRID) [PMID 32529326]; ZRANB1 (BioGRID) [PMID 35944360].